Organism: Escherichia coli K-12
Source: Gene Ontology annotations
Aspect: molecular function
Evidence codes: IBA biological aspect of ancestor; IEA electronic annotation; IMP mutant phenotype

Genes annotated directly (1):
- crcB (F(-) channel): enables, IMP PMID:22194412; IBA; IEA

GO term: fluoride transmembrane transporter activity
Enables the transfer of fluoride from one side of a membrane to the other.
Identifier: GO:1903425
Parent terms: is a monoatomic anion transmembrane transporter activity
Child terms with annotated genes: fluoride channel activity (1)
